positive regulation of axon extension
Macaca mulatta, Gene Ontology annotations

Any process that activates or increases the frequency, rate or extent of axon extension.

Identifier: GO:0045773
Synonyms: up regulation of axon extension; up-regulation of axon extension; upregulation of axon extension
Parent terms: is a positive regulation of cell growth; is a regulation of axon extension; is a positive regulation of developmental growth; is a positive regulation of axonogenesis
Regulates: positively regulates axon extension
Child terms with annotated genes: positive regulation of axon extension involved in axon guidance (4)
Aspect: biological process
Evidence codes: IBA biological aspect of ancestor; IEA electronic annotation

Genes annotated directly (3):
- ISLR (immunoglobulin superfamily containing leucine rich repeat): involved in, IBA
- ISLR2 (immunoglobulin superfamily containing leucine rich repeat 2): involved in, IBA
- ZFYVE27 (zinc finger FYVE-type containing 27): involved in, IBA

Genes annotated directly: involved in, IEA (9):
CDH2, GOLGA4, JUP, MAP3K13, POU4F2, SEMA7A, TLR9, TRPV2, VIM

Further genes annotated to more specific terms (4):
- MEGF8 (multiple EGF like domains 8)
- BMPR2 (bone morphogenetic protein receptor type 2)
- VEGFA (vascular endothelial growth factor A)
- DSCAM (DS cell adhesion molecule)
